membrane
Escherichia coli K-12, iModulonDB, PRECISE 278

Function: Enriched in membrane-bound proteins
Category: Biological Enrichment
Method: independent component analysis of RNA-seq profiles; genes with weights of opposite sign move in opposite directions

Genes (15):
- evgA (DNA-binding transcriptional activator EvgA): weight +0.189
- yghG (outer membrane pilotin): weight +0.175
- tsuA (thiosulfate transporter): weight -0.173
- tsuB (putative thiosulfate sulfurtransferase): weight -0.165
- b2681_1: weight -0.156
- yghF (putative type II secretion system C-type protein YghF): weight +0.156
- yghJ (putative mayloidogenic protein): weight +0.142
- yraQ (permease family protein YraQ): weight -0.122
- gdhA (glutamate dehydrogenase): weight -0.120
- fumD (fumarase D): weight +0.115
- evgS (sensor histidine kinase EvgS): weight +0.114
- pppA (prepilin peptidase): weight +0.110
- yddB (putative TonB-dependent receptor YddB): weight -0.104
- yghE (putative type II secretion system L-type protein YghE): weight +0.104
- kptA (RNA 2'-phosphotransferase): weight -0.100
